Transcription factor: DLX5 (distal-less homeobox 5)
Species: Homo sapiens
Database: ChEA3 tissue library, endocrine glands
Content: genes co-expressed with the factor in samples of this tissue

Co-expressed genes (300):
TMEM132D, UGT1A12P, RP11-556G22.1, UGT1A11P, CNMD, CTC-344H19.6, RP11-395M19.1, RP11-550A9.1, FNDC1, CHRNA9, RP11-313M3.1, RP11-448K10.1, NAGS, ARFGEF3, RP11-118B18.3, KLHDC8A, ENTPD1, NIPA2P2, FRMPD2, FRMPD2B, SP8, RHOT1P1, CTXN3, AGR2, MRPS35P3,
CUL1P1, SH3YL1, RPS6, RP11-556I14.3, RP5-981L23.2, RP11-550A18.1, ERVV-1, PCDHA8, PIWIL1, PCDHA3, ENPP7P10, HPCAL4, RP11-757O6.6, VSTM2L, FAM166AP4, RP13-395E19.4, TCERG1L, RP11-248J23.7, RP4-725G10.4, RP11-376N17.4, UBE2QL1, FYN, REN, RP11-602M11.4, CC2D2B,
PLXNA4, TMEM215, TPT1, TULP3P1, PCDH8, ST6GAL2, ZNF727, RP11-399K21.5, C1GALT1P1, DCT, CTB-164L20.1, VN1R85P, RXRG, OLFML3, ESR1, RARRES2P2, DUX4L27, RP3-384D21.2, CTD-2165H16.3, BMERB1, AL365273.1, ENPP7P11, PRR15, IFITM5, CYSLTR2,
COL13A1, OLFML2A, RLIMP2, TLE6, RP11-550I24.3, PGGHG, FRMD3, CAPSL, OTULINL, OR2B8, HPN, CACNA2D2, PCDHA1, COL17A1, ERP27, KLK11, PKMP3, NYNRIN, RBMXP4, DNASE1L2, FAM107A, ZNF676, CCR3, KCNK17, DAPL1,
ZNF663P, HYDIN2, KLK12, RBP2, FUCA1, KRTAP5-11, ETV4, RNF224, RP11-57G22.1, RP11-68E19.1, TRIM6-TRIM34, FSCN1P1, CTD-2007H13.1, PHEX, SPATA20P1, FOXQ1, UBXN10, SGIP1, ZNF560, RP11-2A1.1, OR51E1, S100A1, TMEM98, ZHX2, GLT1D1,
CTA-246H3.8, CMA1, RAB25, ZNF300P1, OR10AD1, BHLHE41, OR1F12P, RIMBP2, TNFSF13, TCTN3, NIPAL3, S100A13, HHEX, TTC9, PGAP3, LPAR5, LGALS3, USP17L4, RP11-6J24.3, BOC, RASD2, ORMDL3, ERFE, TSHR, LMO3,
APMAP, HEY2, RPS4X, MAOA, SEMA3F, IGSF1, CCDC187, NAB2, ZNF311, TMC4, KLF17P1, CDCA4P1, CBLL2, RPL12, COXFA4L2, PBOV1, LRIG3, MFSD6L, CRYGN, LRP11, AC136896.2, TMT1B, RNF146, HLA-DMB, AP1M2,
ERCC5, PKP4, DYNLRB2, AGGF1P2, ARNT2, WFDC2, TPPP3, CTD-2542C24.14, RP11-477L16.2, KCNIP4, SSH3, ANO1, SAR1AP4, NPC2, GGT1, INPP5K, ECRG4, RPL39P40, RAPGEF3, EVPL, SLC34A3, PSMC1P5, COX4I2, RP1-137F1.3, RP11-481N16.1,
C1QTNF5, TSTD1, RPL9P8, AC004069.1, CTD-3018O17.5, ANKRD20A4P, ST3GAL5, PBXIP1, SALL1P1, SLIT3, BDH2, ALDH5A1, NELL2, VSIG2, GNA14, KLK10, F11R, AC072052.7, IGSF8, NLRP9P1, PRDM1, SLC22A31, GNL1, ENPP7P12, CCR8,
RUSF1, RPL24, RPS3A, DCAF12L1, WDR86, NTRK2, MXRA8, C16orf89, PATZ1, RAMP2, LOC401913, APLNR, INHBB, CAMSAP3, BNIP3P30, MAL, FSCN2, CLDN3, DNM1P47, CRTC1, EPCAM, ERBB2, NHERF2, FOXP4, CNKSR1,
RP11-62H7.2, RP11-1275J23.3, NT5C2, AQP1, CHST10, NFKBIL1, AC012314.1, AC012314.2, AC012314.3, AC012314.4, AC012314.5, AC012314.6, CYBA, RSPO4, SCX, OR2Q1P, RIPK3, ITSN2, VWA1, CDCA7L, MYO3A, RPL23AP42, FGF1, CIMAP3, SIGIRR,
DUOXA1, PRPF6, PCDHGB3, DRC11, M1AP, CHI3L2, ZNF319, YTHDF1P1, CITED1, BMP7, RP11-216L13.16, EPS8L1, RP5-1147A1.1, RP11-420C9.1, CCL17, ZNF770, PRLHR, ISLR, GRB7, FBN1, P3H3, S100A5, IGFBP6, SCNN1G, HYDIN
